# abnormal kidney arterial blood vessel morphology

Organism: Mus musculus
Source: Mouse Genome Informatics, Mammalian Phenotype annotations of single-gene genotypes

any structural anomaly of the network of tubes that supply blood to the renal tissues

Genes whose perturbation gives this phenotype (8):
- Ace (angiotensin I converting enzyme): Ace<tm1Keb>/Ace<tm1Keb> PMID:8642790; Ace<tm2Keb>/Ace<tm2Keb> PMID:9153279
- Apoe (apolipoprotein E): Apoe<tm1Unc>/Apoe<tm1Unc> PMID:12177238
- Fam20a (FAM20A, golgi associated secretory pathway pseudokinase): Fam20a<tm1Lex>/Fam20a<tm1Lex> PMID:22732358
- Foxc1 (forkhead box C1): Foxc1<ch>/Foxc1<ch> PMID:5500588
- Nphs2 (nephrosis 2, podocin): Nphs2<tm1Antc>/Nphs2<tm1Antc> PMID:14701729
- Slc2a10 (solute carrier family 2 (facilitated glucose transporter), member 10): Slc2a10<G128E>/Slc2a10<G128E> PMID:19028722
- urehr1: urehr1/urehr1 PMID:17264314
- Vegfa (vascular endothelial growth factor A): Vegfa<tm1Pec>/Vegfa<tm1Pec> PMID:12039984

Further genes annotated to more specific terms (9):
Agt Agtr1a Bmp5 Clcnkb Enpp1 Lcat Mir204 Ren1 Wt1

Identifier: MP:0011309
Parent terms: is a abnormal kidney vasculature morphology; is a abnormal systemic artery morphology
Child terms with annotated genes: abnormal kidney afferent arteriole morphology (5); abnormal kidney efferent arteriole morphology (2); abnormal kidney cortex artery morphology (7); abnormal renal artery morphology (4)
